Organism: Homo sapiens
Source: Harmonizome dataset DisGeNET Gene-Disease Associations
Set type: disease
Association: gene-disease associations curated from genetic association studies
Measurement: genetic association by data aggregation from genome-wide association and other genetic association studies

Genes (48):
- PBX1 (PBX homeobox 1)
- TPBG (trophoblast glycoprotein)
- TP53 (tumor protein p53)
- MECOM (MDS1 and EVI1 complex locus)
- IL1B (interleukin 1 beta)
- PTEN (phosphatase and tensin homolog)
- CD22 (CD22 molecule)
- NR3C1 (nuclear receptor subfamily 3 group C member 1)
- FLT3 (fms related receptor tyrosine kinase 3)
- GOPC (golgi associated PDZ and coiled-coil motif containing)
- CD6 (CD6 molecule)
- TCF3 (transcription factor 3)
- BTK (Bruton tyrosine kinase)
- PDLIM5 (PDZ and LIM domain 5)
- AFF1 (ALF transcription elongation factor 1)
- IL7 (interleukin 7)
- GSTO1 (glutathione S-transferase omega 1)
- EPS15 (epidermal growth factor receptor pathway substrate 15)
- ABL1 (ABL proto-oncogene 1, non-receptor tyrosine kinase)
- FMN2 (formin 2)
- EVPL (envoplakin)
- ANPEP (alanyl aminopeptidase, membrane)
- CDKN2B (cyclin dependent kinase inhibitor 2B)
- ZAP70 (zeta chain of T cell receptor associated protein kinase 70)
- CDKN1B (cyclin dependent kinase inhibitor 1B)
- PAX5 (paired box 5)
- MME (membrane metalloendopeptidase)
- CD19 (CD19 molecule)
- KMT2A (lysine methyltransferase 2A)
- ACD (ACD shelterin complex subunit and telomerase recruitment factor)
- AKT1 (AKT serine/threonine kinase 1)
- ETV6 (ETS variant transcription factor 6)
- RUNX1T1 (RUNX1 partner transcriptional co-repressor 1)
- CD33 (CD33 molecule)
- PIK3CD (phosphatidylinositol-4,5-bisphosphate 3-kinase catalytic subunit delta)
- BCL2 (BCL2 apoptosis regulator)
- ENG (endoglin)
- RUNX1 (RUNX family transcription factor 1)
- IL1A (interleukin 1 alpha)
- IL15 (interleukin 15)
- ETV5 (ETS variant transcription factor 5)
- FBLIM1 (filamin binding LIM protein 1)
- NUCLEOLIN (nucleolin multifunctional protein)
- ZNF384 (zinc finger protein 384)
- TAF15 (TATA-box binding protein associated factor 15)
- DCLRE1C (DNA cross-link repair 1C)
- CDKN2A (cyclin dependent kinase inhibitor 2A)
- PAX8 (paired box 8)

Set: Childhood Pre-B Acute Lymphoblastic Leukemia
Link: https://www.disgenet.org/browser/0/1/0/C3896960
